myoblast fusion
Rattus norvegicus, Gene Ontology annotations

A process in which non-proliferating myoblasts fuse to existing fibers or to myotubes to form new fibers. A myoblast is a mononucleate cell type that, by fusion with other myoblasts, gives rise to the myotubes that eventually develop into skeletal muscle fibers.

Identifier: GO:0007520
Parent terms: is a syncytium formation by cell-cell fusion; part of myotube differentiation
Child terms with annotated genes: myoblast fusion involved in skeletal muscle regeneration (5)
Aspect: biological process
Evidence codes: IBA biological aspect of ancestor; IEA electronic annotation; IEP expression pattern; IMP mutant phenotype; ISO sequence orthology; ISS sequence or structural similarity

Genes annotated directly (8):
- Casp1 (caspase 1): involved in, IMP PMID:12832042
- Cast (calpastatin): involved in, IEP PMID:12832042
- Dock2 (dedicator of cytokinesis 2): involved in, IBA
- Dock5 (dedicator of cytokinesis 5): involved in, IBA
- Fer1l5 (fer-1-like family member 5): involved in, ISO
- Itgb1 (integrin subunit beta 1): involved in, ISS
- Mymx (myomixer, myoblast fusion factor): involved in, IEA; IBA; ISO
- Nphs1 (NPHS1 adhesion molecule, nephrin): involved in, ISO

Genes annotated directly: acts upstream of or within, ISO (16):
Ins2, Ervfrd-1, Dyrk1b, Myod1, Neo1, Pitx2, Cdon, Wnt1, Cav3, Plekho1, Gsk3b, Myh9, Capn2, Tanc1, Cacna1s, Igfn1

Genes annotated directly: involved in, IEA; ISO (4):
- Mymk (myomaker, myoblast fusion factor)
- Adgrb3 (adhesion G protein-coupled receptor B3)
- Adamts15 (ADAM metallopeptidase with thrombospondin type 1 motif, 15)
- Adamts5 (ADAM metallopeptidase with thrombospondin type 1 motif, 5)

Further genes annotated to more specific terms (3):
- Cd81 (Cd81 molecule)
- Cd9 (CD9 molecule)
- Ptgfrn (prostaglandin F2 receptor inhibitor)
